GO term: regulation of cytoplasmic translation
Species: Saccharomyces cerevisiae S288C
Database: Gene Ontology annotations
Description: Any process that modulates the frequency, rate or extent of cytoplasmic translation.
Identifier: GO:2000765
Parent terms: is a regulation of translation
Regulates: regulates cytoplasmic translation
Child terms with annotated genes: regulation of cytoplasmic translational initiation (9); regulation of cytoplasmic translation in response to stress (2); negative regulation of cytoplasmic translation (7); positive regulation of cytoplasmic translation (3)
Aspect: biological process
Evidence codes: IMP mutant phenotype

Genes annotated directly (2):
- CLU1 (translation initiation factor 3 subunit CLU1): involved in, IMP PMID:40623095
- TMA108 (Tma108p): involved in, IMP PMID:27580715

Further genes annotated to more specific terms (19):
- CDC33 (translation initiation factor eIF4E)
- DBP1 (putative DEAD-box ATP-dependent RNA helicase DBP1)
- DED1 (DEAD-box ATP-dependent RNA helicase DED1)
- GCN1 (Gcn1p)
- GCN2 (serine/threonine-protein kinase GCN2)
- GIS2 (mRNA-binding translational activator GIS2)
- LSO2 (Lso2p)
- PFK2 (6-phosphofructokinase subunit beta)
- PSK2 (serine/threonine protein kinase PSK2)
- SKP1 (SCF ubiquitin ligase subunit SKP1)
- STM1 (Stm1p)
- TIF1 (translation initiation factor eIF4A)
- TIF2 (translation initiation factor eIF4A)
- TIF4631 (translation initiation factor eIF4G)
- TIF4632 (translation initiation factor eIF4G)
- TIS11 (Tis11p)
- TPK2 (cAMP-dependent protein kinase catalytic subunit TPK2)
- TPK3 (cAMP-dependent protein kinase catalytic subunit TPK3)
- TUB4 (gamma-tubulin)
